Organism: Homo sapiens
Source: DSigDB
Evidence: text mining of abstracts

Genes named with it (198):
- ABCA1 (ATP binding cassette subfamily A member 1): PMID 24583054, 23264205, 24113149, 24113149, 21136146, 21136146
- ACKR5: PMID 21823211, 24755985, 22281153, 23307618, 23307618, 22705057
- AHR: PMID 21111492, 21111492, 21600206, 24052107, 24639079, 24639079
- ALB: PMID 23528129, 20609911, 23611181, 23618696, 23618696, 24745016
- ALDH1L1 (aldehyde dehydrogenase 1 family member L1): PMID 23719540, 21779486, 21779486, 24977159, 23478628, 22491060
- APOBEC3B: PMID 23708250, 23708250, 22346767, 20098412, 21858090, 23307570
- ASRGL1: PMID 20573277, 24923327, 24441913, 20642860, 23517143, 21760961
- ATM: PMID 22374981, 20712707, 22843497, 23964713, 21917650, 24114859
- ATP8A2: PMID 20064853, 23913212, 21191044, 23437403, 20015449, 23732648
- ATR: PMID 22419128, 20395289, 23942619, 21448164, 21149331, 21638518
- AURKB (aurora kinase B): PMID 22690110, 22006538, 22522909, 24499724, 23593011, 23593011
- BBS9: PMID 20512739, 22955674, 22242424, 19854602, 21156344, 20412202
- BCL2: PMID 20375269, 24190693, 23354397, 24223057, 22368862, 23028717
- BDNF-AS: PMID 20583129, 19932037, 21499209, 22335898, 20188708, 23142231
- BMP2: PMID 21277338, 24585058, 23393306, 21551187, 22361727, 23620751
- BRCA1: PMID 20701084, 22076508, 22706629, 22207351, 24321324, 24321281
- BRIP1: PMID 22674382, 22674382, 23501100, 22780968, 22780968, 23446334
- CADM1: PMID 20340131, 20340131, 20340131, 21271221, 21271221, 20677643
- CASP3: PMID 21449610, 19909801, 23065098, 21772049, 24223057, 22258765
- CASP8: PMID 24412083, 22672670, 20132554, 20132554, 21360524, 21917650
- CBL: PMID 24305869, 23954199, 21455100, 22841543, 24639079, 23291633
- CD4: PMID 21948560, 21757609, 23981988, 24338418, 21496453, 22206678
- CD44: PMID 20151689, 21209057, 20162572, 20920234, 24157876, 22363633
- CD70: PMID 20119871, 19874375, 20724115, 20563671, 20131288, 21346232
- CD8A: PMID 21496453, 23466822, 21306759, 21271382, 20162572, 21235780
- CDH13: PMID 20371677, 22169480, 20642860, 23135349, 22701537, 23130831
- CDH2 (cadherin 2): PMID 23718921, 24493355, 24493355, 22706342, 22706342, 21059597
- CDKN2A: PMID 21569495, 21073868, 21702367, 22106032, 24762620, 23222549
- CDT1: PMID 19835834, 19949925, 24098911, 19828691, 22703554, 24332606
- CDX2: PMID 23303676, 23517143, 22892849, 20533883, 24239897
- CEBPZ: PMID 22422452, 23225119, 22581028, 24525405, 23209735
- CFD: PMID 21296656, 22130124, 22647447, 22182702, 20551004, 20676617
- CHFR: PMID 22070084, 20300977, 21302620, 24444674, 21360524, 20978145
- COG3 (component of oligomeric golgi complex 3): PMID 21953887, 22006538, 24570042, 24964857, 21509761, 23414134
- COMT: PMID 21047975, 21047975, 21820670, 20628863, 22139575, 22139575
- COX8C: PMID 23776276, 22458980, 23065276, 21659508, 24510345, 24510345
- CSH1: PMID 23803214, 24251690, 20181937, 21453686, 23530769, 23273563
- CTCF: PMID 22955980, 21252296, 19956846, 21124827, 24059801, 21575277
- CXCL1: PMID 22552323, 19714763, 21484968, 22073270, 24683438, 20970751
- CXCL12: PMID 20109227, 24122226, 24000293, 19748759, 19748759, 21753787
- CYP2C8: PMID 20304056, 22531467, 22213191, 20462615, 21990318, 21990318
- DAND5: PMID 22821729, 22528735, 24275011, 20629990, 21271221, 19909801
- DAPK1: PMID 21364322, 21302620, 24444674, 22169480, 21306759, 24559316
- DDR2: PMID 23293654, 20238096, 20667496, 20152814, 21737786, 23501100
- DHRS9: PMID 24033312, 25036127, 23891383, 20335518, 23546389, 23546389
- DNMT1: PMID 20395551, 20974210, 22183592, 21749918, 24577881, 21610323
- DNMT3A: PMID 21400651, 23284304, 24108304, 22187331, 21827818, 20071334
- DNMT3L: PMID 22242016, 24108304, 20071334, 23850245, 20838592, 23637617
- DSC2: PMID 24847386, 21364582, 21364582, 22941060, 22941060, 23002285
- EGF: PMID 23758616, 20875442, 23922722, 20631246, 22171126, 21153768
- EGFR: PMID 22532250, 23628821, 24321281, 21610077, 22941060, 22171126
- EP300: PMID 22438814, 24586542, 23325432, 21526452, 23051921
- EPHB2: PMID 24577881, 23264205, 24198121, 22419550, 20631246, 20638106
- EREG: PMID 24511005, 22016562, 24412525, 24412525, 20181937, 22664184
- ESR1: PMID 22706629, 24412525, 21827818, 24275011, 20205715, 22320227
- EZH2: PMID 24183680, 23325432, 21610323, 21151932, 24492483, 24499724
- F2RL3: PMID 21596067, 22044612, 22044612, 23175441, 23175441, 21635966
- F3: PMID 25036127, 22909969, 20658190, 21861725, 24764672
- F9: PMID 20849535, 22446619, 22446619, 23953420, 24646064, 21199654
- FBXW4: PMID 21858090, 22675509, 20587525, 21364582, 23620751, 21095038
- FGF13: PMID 21737786, 19942287, 19942287, 20875442, 24490960, 24490960
- FOXP3: PMID 21864931, 24641670, 20100010, 24476360, 24142133, 23786412
- FXN: PMID 25005035, 21567085, 24023969, 19948534, 22677950
- GADD45A: PMID 20131288, 22313682, 22313682, 22821069, 21319196, 21810943
- GINS1: PMID 20845073, 21277959, 20419139, 21879293, 23024775, 23024775
- GPX1: PMID 22843889, 22843889, 20473584, 23392947, 24831514
- H19: PMID 20684300, 20418490, 20403596, 21160170, 23660367, 21555179
- HDAC2: PMID 23548937, 21151932, 21486115, 21622623, 23533674, 23493374
- HEBP1: PMID 21787756, 23416117, 23441843, 23658110, 22956628, 22370639
- HIC1: PMID 22327210, 22327210, 21448164, 22136354, 22136354, 22544915
- HK1: PMID 22244165, 22002136, 24373626, 21465273, 24559316, 21679467
- HLA-DRB5: PMID 24062413, 21471573, 23962873, 23962873, 21124956, 21124956
- HMOX1: PMID 23441843, 23446334, 23446334, 22261574, 22261574, 22359633
- HOXA4: PMID 21311178, 23484077, 24671639, 21626087, 22876840, 22522909
- HRAS: PMID 20010083, 21709714, 22006538, 22213191, 23135349, 24964857
- HSD17B1 (hydroxysteroid 17-beta dehydrogenase 1): PMID 20593500, 25015560, 23245659, 22325485, 22176788, 23302999
- HSPA4: PMID 22956628, 23679814, 20015449, 23171464, 21194482
- HTT (huntingtin): PMID 24937096, 24937096, 22832526, 22832526, 22290534, 22290534
- HYCC1: PMID 24704024, 23072598, 20620135, 21645397, 22039417
- ICAM1: PMID 20305373, 19879735, 21354356, 23606829, 24078801, 22261574
- IDH2 (isocitrate dehydrogenase (NADP(+)) 2): PMID 22737091, 21717448, 22020830, 22020830, 22945948, 22945948
- IFNG: PMID 22277202, 20100010, 20210978, 20440854, 21600206, 24606747
- IGF2: PMID 20403596, 22128039, 23660367, 24140490, 24140490, 21555179
- IGF2R: PMID 22128039, 24327146, 20393167, 22132111, 21295824, 23232699
- IGFBP1: PMID 23157891, 24246027, 24246027, 24904693, 24904693, 21807611
- IGFBP3: PMID 20219400, 24098518, 24811788, 20722057, 22401581, 22401581
- IGHV3-16: PMID 22381621, 21445976, 21445976, 22410570, 19897574, 24574234
- IL10 (interleukin 10): PMID 20646924, 20646924, 22519591, 22187331, 22187331, 24000293
- IL1B: PMID 20144954, 21174949, 23922722, 20028812, 20423151, 19997974
- IL2: PMID 22891655, 21360703, 21346232, 21219912, 23171464, 20080610
- IL27: PMID 21396175, 22891655, 20118800, 21360703, 23250811, 22788928
- IL2RA: PMID 24142133, 23430765, 21921098, 22300734, 21244371, 23480027
- IL36G: PMID 21396175, 22821069, 22691298, 24283842, 19924805, 21424108
- IL4: PMID 20100010, 22891655, 21078903, 22751005, 23430765, 20028812
- IL6: PMID 21396175, 21191816, 24518681, 19879735, 22883409, 22538477
- INS: PMID 20202876, 21735174, 22209068, 23959936, 24318096, 23505498
- IRAK1: PMID 25053874, 23742179, 23742179, 23941302, 24815859, 21198552
- IRF6: PMID 21078903, 23352442, 21198552, 22060784, 23373571, 25021976
- ISYNA1: PMID 23837904, 23239081, 24609082, 20423151, 20724486, 22139575
- ITGA3: PMID 23157891, 22899222, 24518356, 21709714, 21709714, 20395289
- ITGAL: PMID 22206678, 22206678, 22659657, 22659657, 20563671, 20131288
- JAG1: PMID 22028803, 24828678, 20927589, 23317218, 21635966, 22833454
- JUP: PMID 20810273, 22073196, 24570042, 22395475, 22395475, 21225915
- KCNQ1OT1: PMID 23040914, 20948294, 22569273, 22112648, 23164503, 23042795
- KL: PMID 22551380, 24224012, 23094155, 22042362, 20482749, 20004202
- KLF4: PMID 20133333, 23571855, 20072650, 24812666, 24551169, 24755985
- KRT10: PMID 19733895, 21272292, 20875442, 23759142, 19882302, 20828550
- KRT6B: PMID 21413159, 20371677, 24161956, 21078161, 20178103, 24444674
- KRT8: PMID 20808801, 20309890, 23916067, 19686041, 22674142, 24519855
- KRT86 (keratin 86): PMID 21586401, 21113679, 21837357, 22088914, 23477525, 22677950
- LBX1: PMID 19895632, 20133333, 20228841, 20181937, 24280869, 22892849
- LDHA: PMID 22490893, 20639441, 22086350, 23437403, 21934357, 20658190
- LIF: PMID 23754225, 23754224, 24630283, 22397687, 22397687, 21329465
- MAOB: PMID 22198720, 23116433, 20980208, 20980208, 22948232, 22948232
- MAPK3: PMID 22828925, 22828925, 23850245, 24198121, 21330446, 24264533
- MBD2: PMID 19906696, 24338710, 21876682, 22216282, 24316720, 21693597
- MEG3: PMID 23189213, 25005035, 24098911, 20093482, 23857251, 23232699
- MEST: PMID 21575949, 23229728, 22443985, 23970452, 19338988, 19338988
- MGMT (O-6-methylguanine-DNA methyltransferase): PMID 24359605, 23328811, 22933901, 24728321, 21173573, 22274924
- MMP2: PMID 21359202, 21359202, 22359633, 24787389, 24973519, 24113161
- MMP9: PMID 21181946, 21766372, 21766372, 23417766, 23417766, 21244371
- MPO: PMID 20219400, 21723929, 24825484, 19548282, 19655374, 23099257
- MSH2: PMID 22306672, 24105770, 23246658, 23155252, 21953887, 21953887
- MXD3: PMID 20197410, 20197410, 24424784, 20410082, 22361727, 19924805
- MYC: PMID 23571855, 21822302, 24499724, 20712707, 20482749, 22171126
- NANOGP8: PMID 23325432, 25020676, 19944068, 19815622, 21196940
- NELFCD: PMID 20100010, 23663055, 22788928, 23030668, 23771723, 21476030
- NFKB1: PMID 20423343, 24198121, 19886745, 19882302, 22039417, 20054232
- NLRP2: PMID 24916614, 24106010, 20204864, 22246405, 23269663, 21493656
- NR3C1: PMID 19782477, 24999830, 24999830, 24629067, 22491064, 22491064
- NR5A1: PMID 23899549, 23899549, 21926385, 21926385, 24709674, 24709674
- NSG1: PMID 24186871, 24957603, 20431345, 22152918, 23212521, 21319196
- OPTN: PMID 21820670, 22883409, 22410118, 21632157, 24166708, 20090409
- PEG3: PMID 21160170, 23418553, 21290475, 20093482, 24030355, 21295824
- PFAS (phosphoribosylformylglycinamidine synthase): PMID 22406021, 23010253, 22606993, 24561272, 22066738, 23589272
- PGR: PMID 20515469, 22706342, 20205715, 24481237, 22808167, 24442343
- PITX2: PMID 22392726, 21191816, 24094964, 21151932, 22581028, 24448211
- POLD4: PMID 21963786, 23264205, 24704625, 24190754, 23171464, 20551953
- POMC: PMID 22438814, 20191296, 22398003, 24271034, 22821069, 21330446
- PPARGC1A: PMID 23251491, 20410232, 24262291, 24262291, 23505498, 23505498
- PPT1: PMID 20501335, 23759142, 19875705, 21737902, 20944107
- PR@: PMID 21698302, 21459801, 20642860, 21987236, 22705057, 20420886
- PRDX1: PMID 22887636, 21798375, 23140622, 23334324, 23334324, 21319196
- PRDX2: PMID 22629619, 23317218, 23084728, 21645397, 23436656, 23382912
- PRG4: PMID 22965136, 22552777, 23988185, 23988185, 23988185, 24337411
- PTEN: PMID 21584899, 21448164, 24273277, 22490388, 22843497, 22159596
- RARA: PMID 24444674, 21594664, 24492483, 22589488, 24088603, 24088603
- RASSF1: PMID 24391879, 23989600, 20847278, 21413159, 21955482, 20038516
- RB1: PMID 24282601, 24019952, 24923327, 21459801, 22425687
- RBP3: PMID 24945309, 21749918, 20877461, 22403679, 24039993
- RHO: PMID 22688715, 22614946, 22403679, 20875442, 24885710, 23115615
- RNASEH2A: PMID 20098704, 23341638, 24223057, 21659508, 22427801, 24815859
- ROCK1 (Rho associated coiled-coil containing protein kinase 1): PMID 21987622, 19997974, 23171464, 19698701, 20533883, 19924805
- RUNX3: PMID 20300977, 21302620, 23800731, 22248469, 22589488, 23886181
- SCN5A (sodium voltage-gated channel alpha subunit 5): PMID 21672625, 20403596, 22154369, 21645310, 22112648, 21685136
- SERPINA1: PMID 22026068, 24839830, 21594664, 21453686, 22320227, 22159596
- SERPINB5: PMID 20939879, 21622623, 23011154, 20132554, 22289513, 21466706
- SFPQ (splicing factor proline and glutamine rich): PMID 21702367, 22906661, 21095038, 21095038, 22233696
- SH2B3: PMID 20555317, 23401472, 22160269, 22160269, 21124956, 24239897
- SLC22A3: PMID 21861689, 21457962, 20170282, 20133333, 20512590, 23571855
- SLC25A20: PMID 22082219, 23954199, 22153617, 21317879, 19886745, 20004202
- SLC26A1: PMID 24309230, 23441843, 23658110, 21047639, 22359633, 20062804
- SLC52A2: PMID 20951222, 20951222, 20627999, 20339899, 21342487, 23137910
- SLC7A1: PMID 24518681, 24403663, 20473584, 24923441, 23392947, 24525405
- SNRPN: PMID 21160170, 23040914, 23930502, 23249260, 21737370, 20472822
- SOX2: PMID 21457962, 23571855, 22880087, 19944068, 23341638, 23303676
- SSTR4: PMID 24602981, 23727427, 23727427, 22833454, 23722468, 23722468
- TACR2: PMID 24586542, 21596067, 21596067, 23953420, 24122226, 19932585
- TAOK1: PMID 23239081, 20929568, 23699514, 23250811, 24704625, 23352442
- TBX1: PMID 23285866, 24409715, 23846757, 20533883, 23417056
- TCOF1: PMID 20861676, 20534141, 22108635, 22132111, 21306759, 21678477
- TET1: PMID 23850244, 24091536, 21321204, 24448211, 24746615, 23417056
- TIMM8A: PMID 22433410, 20487263, 22313682, 22248469, 24661673, 24330717
- TIMP3: PMID 20442742, 23718921, 21360524, 20836393, 21717426, 24135786
- TLR4: PMID 21887846, 19710105, 23250811, 24142717, 24533976, 23352442
- TNF: PMID 24556805, 22519591, 21863329, 23517616, 20143464, 22150093
- TNFRSF10C: PMID 22555108, 24762620, 24190693, 21269942, 21269942
- TP53: PMID 23010984, 22327210, 24098911, 22971533, 21717448, 21449042
- TPM3: PMID 23501100, 20848733, 24309230, 23065098, 22426038, 22426038
- TRAF3: PMID 23322201, 23322201, 23322201, 22956628, 21760961, 24030972
- TRAM1: PMID 21787756, 23416117, 23441843, 23658110, 20836393, 24574234
- TRAPPC9: PMID 24665857, 23758616, 21585199, 21969817, 22038828, 21835462
- TRPA1: PMID 23099257, 23558009, 19875705, 23142231, 23373571
- TSC1: PMID 24646432, 21131778, 22106032, 20848417, 19956846, 19956880
- TSPAN1: PMID 22723437, 22723437, 24312678, 24312678, 20026257, 20026257
- TYRP1: PMID 23277148, 21887805, 24583054, 21818286, 21818286, 20885975
- UCHL1: PMID 22246902, 22335898, 20104524, 22414467, 23681475, 23555160
- VCAM1: PMID 20305373, 20305373, 21034812, 21034812, 22261574, 22261574
- VDR: PMID 23094155, 20431345, 23463632, 20587525, 21168462, 21342487
- VEGFA: PMID 22392726, 22392726, 23606829, 23606829, 19715692, 22261574
- VHL: PMID 22022277, 24149212, 21772049, 19897574, 23154831, 24149047
- VIM: PMID 24518356, 22005459, 22552777, 19686041, 23680357, 20015449
- VIPR1: PMID 21945688, 21945688, 23028717, 24198121, 24198121, 20560952
- VTRNA1-1: PMID 21473865, 23099257, 23638900, 21311307, 22335898, 23305398
- WDR20 (WD repeat domain 20): PMID 21306990, 23925113, 22899776, 20940142, 24423865, 23418553
- WT1: PMID 21209057, 21638518, 22581028, 21772049, 23130831, 22331798
- XRCC1: PMID 22022277, 22289415, 23056560, 23890189, 24585183, 21091896
- YWHAG (tyrosine 3-monooxygenase/tryptophan 5-monooxygenase activation protein gamma): PMID 24201220, 20828818, 22382018, 24711921, 21321204, 23926181

Compound: Bisulfite
